KIF5A
Homo sapiens, miEAA, miRTarBase mature

microRNAs (24):
hsa-miR-140-3p, hsa-miR-103a-3p, hsa-miR-4722-5p, hsa-miR-3606-3p, hsa-miR-6165, hsa-miR-3605-5p, hsa-miR-7977, hsa-miR-513c-3p, hsa-miR-3667-3p, hsa-miR-513a-3p, hsa-miR-1343-5p, hsa-miR-6868-3p, hsa-miR-873-5p, hsa-miR-6849-3p, hsa-miR-142-3p, hsa-miR-16-5p, hsa-miR-6894-5p, hsa-miR-765, hsa-miR-1265, hsa-miR-6081, hsa-miR-7852-3p, hsa-miR-6073, hsa-miR-939-5p, hsa-miR-3914
